Taste Perception
Homo sapiens, Enrichr library PhenGenI Association 2021

Set type: genes mapped to variants associated with a trait
Resource: https://www.ncbi.nlm.nih.gov/gap/phegeni

Genes (64):
ADARB2 ALX4 BIVM BIVM-ERCC5 CADM1 CALM2P1 CASC17 CCT6P2 CD82 CENPC CLEC2D CSMD1 CST9L CST9LP1 CTNND2 CYP24A1 DACH1 DANCR EGLN3 FAT1 GRID1-AS1 HHLA1 HMGN2P11 HNRNPA1P8 KAZN
KIAA0513 KY L3MBTL1 LINC00210 LINC00583 LINC01082 LINC01235 LINC01592 LOC101928989 LOC102724539 MGAM MIR4756 MIR6774 MIR7160 MRPS36P2 NALF1 NUDT9P1 NXPE2 OTULINL PCBD1 PNN PNPLA5 PRH1-PRR4 RNA5SP141 RPL36AP12
RPS23P3 RPS3AP5 RRP15 SEC23A SPTSSA SRSF6 TAS2R38 TAS2R46 TBATA TMEM51-AS1 UBE3B UNC5B USP46-DT VCAM1
